Structure: ABaraappaa
Species: Caenorhabditis elegans
Database: WormBase anatomy annotations
Description: embryonic cell
Identifier: WBbt:0006636
Parent terms: is a embryonic cell

Genes expressed here (6):
- egl-18 (Putative transcription factor egl-18): WBPaper00004833
- hcp-3 (Histone H3-like centromeric protein hcp-3): uncertain, WBPaper00005281
- elt-6 (Transcription factor elt-6): WBPaper00040986; WBPaper00004833
- hlh-2 (Helix-loop-helix protein hlh-2): WBPaper00037739
- ceh-36 (Homeobox protein ceh-36): WBPaper00037739
- ngn-1 (Helix-loop-helix protein ngn-1): WBPaper00037739 | enriched, WBPaper00061340

Genes expressed here: WBPaper00040986 (15):
ceh-16, ceh-21, ceh-41, dhhc-10, die-1, eef-1A.1, F21D5.9, fkh-4, myrf-2, nhr-49, R144.3, rad-54.L2, saeg-2, sup-37, zip-8

Genes expressed here: enriched, WBPaper00061340 (298):
ugt-14 csn-4 F26F4.6 cutl-8 his-30 col-99 dma-1 cam-1 gos-28 sws-1 pph-5 ascc-1 C08F1.10 pstk-1 C08B11.9 C05D10.4 B0564.2 tmem-39 C05D12.7 taf-4 zeel-1 K11G12.6 sas-4 fbxc-36 sld-5
F54D5.17 B0286.1 C47D12.4 ZK1058.3 T19H12.6 T02E9.5 cdl-1 C40A11.4 K03B8.8 pgs-1 C40A11.6 mix-1 F57G12.1 tsp-9 Y59C2A.2 duxl-1 ceh-34 T16A1.10 trcs-2 sys-1 hpo-31 Y45G5AM.5 Y46G5A.8 R09E10.5 gadr-3
nep-21 shn-1 C07E3.8 Y37A1A.4 mina-1 tag-30 igcm-3 F36H5.8 mop-25.3 sas-5 cab-1 hlh-14 ttr-54 rad-54.L ceh-27 M110.10 eyg-1 C24H12.1 spi-1 C45B11.6 gogo-1 C51E3.10 T12G3.4 Y75B8A.18 F40G9.5
dnc-2 tsen-54 C35E7.5 T24F1.7 T25E12.6 C45B11.5 inpp-4B egl-44 F44F1.6 hmg-1.2 kin-34 spd-2 Y47H9C.8 cir-1 F33H2.6 hil-2 cpn-1 C32B5.18 F26E4.7 lam-3 ric-8 ceh-45 W08E3.4 his-9 ZK792.1
F49H6.5 W01C8.5 dpm-3 ced-8 R05D3.8 C45G7.13 his-3 Y51H7C.10 Y49F6C.2 W10D9.1 wars-1 adah-1 acs-2 tag-52 piki-1 his-67 his-17 ttr-52 Y47G6A.31 T19B4.5 fbxc-25 ksr-1 bath-38 T24C4.2 fbxc-40
T04D1.2 dnj-27 his-5 K02E10.6 Y46G5A.7 enpl-1 T04A8.8 ztf-16 cpf-1 plk-1 cyb-1 pup-2 C50F4.6 F54H12.7 pha-4 mig-22 eya-1 B0285.3 dhhc-1 aha-1 ZK1248.15 K08F11.1 fbxa-83 gcna-1 C48D1.1
pqn-29 F08F8.7 Y17G7B.21 F53B3.3 K09C4.10 orc-3 T03F1.6 W02D9.8 C45B11.9 C03D6.9 Y17G9B.8 sex-1 C39B5.2 his-34 Y82E9BR.17 K04G7.1 tes-1 F56B3.11 mig-10 hpo-11 ina-1 C05B5.4 F07A5.4 F46C8.3 ent-6
kbp-3 mib-1 lon-2 clec-126 cdc-25.1 fem-1 kpc-1 wapl-1 glel-1 his-60 thk-1 T25B9.3 ugt-45 dph-1 cfp-1 lem-3 tsp-13 rba-1 csn-6 ZK899.2 F57B9.3 F47C12.13 F32G8.3 cav-1 fdps-1
F40G9.6 ZK1290.13 C09E7.5 rabr-1 ify-1 C14E2.11 C05A9.2 fbxb-41 fbxb-88 lgc-27 rsf-1 F28B4.4 W05B2.2 M01E5.2 ahr-1 gst-44 his-48 Y71F9AL.7 rmif-2 ltd-1 dnc-5 sto-1 eas-1 D1022.4 D1014.4
Y62H9A.9 C13F10.6 C13B9.2 thoc-7 his-57 C05G5.5 his-29 hil-3 fbxc-34 bath-10 ect-2 hal-2 W04A8.1 abhd-14 F14B4.1 F13B6.1 pole-2 knl-2 F40G9.15 tcl-2 col-78 C40A11.2 C04A2.15 soem-1 uev-3
C11H1.5 T28A11.22 pigs-1 C50F4.12 bub-1 his-32 gex-2 igcm-4 T05F1.4 mnr-1 nssp-28 C40A11.7 glit-1 T28B8.1 F21D9.1 Y106G6H.14 srxa-15 his-24 C34H4.5 cyp-31A2 Y17G9B.11 tdpo-1 C40A11.3 epc-1 ten-1
skih-2 tbc-9 hex-2 nuc-1 otub-1 C05C8.5 Y66D12A.24 atz-1 M01E11.1 C49H3.4 lron-1 mes-4 R09D1.12 gfi-3 taf-6.1 F01F1.15 hda-2 cest-17 B0513.4 emr-1 F25H2.12 inft-2 smc-5
